GO term: positive regulation of DNA topoisomerase (ATP-hydrolyzing) activity
Species: Macaca mulatta
Database: Gene Ontology annotations
Description: Any process that activates or increases the frequency, rate or extent of DNA topoisomerase (ATP-hydrolyzing) activity.
Identifier: GO:2000373
Synonyms: positive regulation of deoxyribonucleic topoisomerase activity; positive regulation of DNA topoisomerase IV activity; positive regulation of DNA topoisomerase type II activity; positive regulation of topoisomerase II; positive regulation of type II DNA topoisomerase activity
Parent terms: is a positive regulation of ATP-dependent activity; is a positive regulation of catalytic activity
Aspect: biological process
Evidence codes: ISS sequence or structural similarity

Genes annotated directly (1):
- PLSCR1 (phospholipid scramblase 1): involved in, ISS
